Organism: Homo sapiens
Source: BloodGen3 blood transcription modules
Method: co-expression across 16 blood transcriptome conditions

Genes (16):
- TECPR2 (tectonin beta-propeller repeat containing 2)
- GALNT14 (polypeptide N-acetylgalactosaminyltransferase 14)
- SOCS3 (suppressor of cytokine signaling 3)
- KAZN (kazrin, periplakin interacting protein)
- IL1R1 (interleukin 1 receptor type 1)
- NAIP (NLR family apoptosis inhibitory protein)
- BMX (BMX non-receptor tyrosine kinase)
- FUT7 (fucosyltransferase 7)
- LOC728744
- DNAH5 (dynein axonemal heavy chain 5)
- LMTK1 (lemur tail kinase 1)
- MAPK14 (mitogen-activated protein kinase 14)
- RASGRP4 (RAS guanyl releasing protein 4)
- RAB20 (RAB20, member RAS oncogene family)
- ZDHHC19 (zDHHC palmitoyltransferase 19)
- HS.246177

Module: M15.113 Inflammation
Module aggregate: A35
